Organism: Mus musculus
Source: Alliance of Genome Resources disease annotations
Evidence codes: IEA electronic annotation; TAS traceable author statement

Associated genes (1):
- Slc12a6 (solute carrier family 12, member 6): implicated, TAS (Slc12a6<tm1Tjj>) PMID:14532115; TAS (Slc12a6<tm1Garo>) PMID:22423107; TAS (Slc12a6<tm1Dlp>) PMID:12368912 | implicated via orthology, IEA based on SLC12A6 (Hsa)

Disease: agenesis of the corpus callosum with peripheral neuropathy
A neurodegenerative disease characterized by autosomal recessive inheritance with early onset of severe sensory-motor polyneuropathy, variable degree of agenesis of the corpus callosum, amyotrophy, hypotonia, and cognitive impairment that has material basis in homozygous or compound heterozygous mutation in the SLC12A6 gene on chromosome 15q14.
Identifier: DOID:0090003
Synonyms: ACCPN; agenesis of corpus callosum with neuronopathy; agenesis of corpus callosum with peripheral neuropathy; Agenesis of Corpus Callosum with Polyneuropathy; Andermann syndrome; Charlevoix disease
Parent terms: is a autosomal recessive disease; is a neurodegenerative disease; is a neuropathy; is a Agenesis of Corpus Callosum
